Phenotype: craniofacial hyperostosis
Species: Mus musculus
Database: Mouse Genome Informatics, Mammalian Phenotype annotations of single-gene genotypes
Description: excessive growth of the craniofacial bones
Identifier: MP:0030417
Synonyms: hyperostosis of craniofacial bones; hypertrophy of craniofacial bones; overgrowth of craniofacial bones
Parent terms: is a abnormal craniofacial bone morphology; is a hyperostosis
Child terms with annotated genes: facial hyperostosis (5)

Genes whose perturbation gives this phenotype (2):
- Ank (progressive ankylosis): Ank<tm1.1Ejr>/Ank<tm1.1Ejr> PMID:19257826
- Tmem53 (transmembrane protein 53): Tmem53<em1Ikeg>/Tmem53<em1Ikeg> PMID:33824347

Further genes annotated to more specific terms (4):
Ano5, Fam20c, Ski, Slc26a2
